# ZNF74 (zinc finger protein 74)

Organism: Homo sapiens
Source: ChEA3 tissue library, breast
Content: genes co-expressed with the factor in samples of this tissue

Co-expressed genes (300):
IGLJCOR18, ARL2BPP2, RPL7AP72, TBC1D3JP, RP11-481A20.8, RP5-1118D24.2, ZNF114P1, OR7E160P, OR52B4, MTND3P17, RP11-335E8.1, RP11-432M8.3, MTND2P11, GNG5P3, H2AB1, UQCRFS1P3, RP11-376N17.4, RARRES2P3, MED15P4, RP11-677M14.6, SSX9P, RPS2P39, CNN2P12, RP11-593F5.1, ANKRD20A18P,
RP4-592A1.2, RP11-1137G4.5, MTCO3P17, ZSWIM5P1, RP11-795A2.2, BCOR, MT3, RPL7AP12, TRGV6, MTCO2P17, CTC-344H19.6, RND2, RPL23AP96, HAPLN4, OR7E161P, DCANP1, OR14J1, KB-1572G7.5, TAS2R39, RP11-323A7.1, CTB-186H2.2, SOCS5P4, SOX5P1, GOLGA6L3P, TRAV24,
RP4-592A1.4, CTB-14A14.2, RP11-274M17.2, MTND1P36, MTND4LP17, OR4F6, MTCO1P54, GOLGA6L4, IL36G, AC017079.4, RP13-93L13.1, NAMPTP2, HLA-U, OR7E89P, PRR35, MTND4LP2, RAF1P1, OR1S1, MOGAT1, RP4-778K6.1, RP11-241I20.4, CTC-571O20.1, RP11-432M8.16, AC011233.2, MED15P8,
TRAV25, ZBED1P1, SSX7, RP1-300I2.2, MTATP6P17, TBC1D3P1, RP11-288E14.2, AC016991.1, UBE2Q2P6, SNX18P2, DBET, VDAC2P4, RP11-88E18.1, TMEM207, METTL24, OR2T33, LSM3P5, RBPJP5, AC011431.1, BCAS2P3, RPEP6, FAM166AP3, SPDYE2B, OR5AC1, SLC18A3,
TET1P1, KRTAP19-8, FGD5P1, YWHAEP7, ALG1L11P, MTND1P29, WASF5P, RP11-432M8.2, RP11-72K17.1, C1orf146, CTD-2302E22.1, RP11-467I20.4, PLA2G12AP2, AC243790.1, KRT76, RP11-341D18.5, RPL23AP20, RP11-56M3.1, RP11-7F18.1, OR52Q1P, H2AC3P, OR2B4P, DGKD, FAM24A, HSD3B2,
RP11-760D2.4, WEE2, KRTAP1-3, AP000648.6, CTB-50E14.5, HNRNPA1P5, SFTPA2, FAM174A, FTOP1, ARID3B, PDCD5P2, OACYLP, SLC29A4P2, AC002486.3, RP11-754I20.3, BEND7P1, RP11-822E23.3, RP11-466C23.5, AC098614.1, RP11-677M14.5, ARHGAP42P3, VDAC1P9, MTND2P26, VN1R48P, DUX4L31,
PIP5K1P1, SLC25A5P3, RP4-682E18.1, OR7E87P, RP11-97I14.1, DPY19L1P1, RPL31P56, RP4-607J2.1, CHAT, TAS2R2, RPL13P6, RP11-680G24.4, CORO2A, RP11-510M2.4, NCF1, IL22RA2, DRICH1, DUOX2, DUX4L33, KCNS1, RP11-864I4.1, C16orf82, CTD-2666L21.3, FOXD4L4, RP11-232D9.2,
BTF3P8, TIFAB, CTB-60B18.10, RPS3AP17, PPP1R26P4, RP11-1137G4.4, RP4-803A2.2, YWHAQP5, C10orf105, RPS2P55, RP11-3K16.1, PCMTD1P1, GOLGA6L9, NETO1, AL662852.1, AL929561.1, BX248413.1, CR388407.1, CR547123.1, CR933783.1, MTND5P15, ELSPBP1, OR1F2P, BRD9P2, CERK,
BICDL1, SLC16A11, OR7E117P, RP11-710M11.1, GEMIN8P2, KRTAP10-8, PKN1, TFDP2, TAS1R1, SLC16A13, FAM216A, MILR1, RP11-597M17.3, AC009237.10, ZNF7, RPS26P45, MYH13, AC008155.1, GARIN1A, ZNF879, NUTM2F, RP11-424E7.6, TM4SF19, GS1-114I9.3, NCF1B,
RP11-767C6.1, MAN1A2P1, RP3-509I19.6, HLA-C, ENHO, RHOC, RPS19P1, RNF5, GPRC5D, PNPLA3, AGXT2, DYNC1I2P1, MED10, RPS23P3, AC006335.2, DDX6P1, RPS27AP1, ATCAY, UBE2CP2, TDRD10, CTD-2501B8.5, RP11-435I10.4, OR52W1, METTL8P1, CDH9,
SUMO2P2, CTD-2233C11.3, PSG3, SVOP, RPL13P, VWA3A, ATP12A, OR13I1P, RP11-289K10.1, REEP4, CHRNA4, C9orf50, ADAMTS7P3, RP11-347H15.5, TMEM210, ALOX12B, BCL2L11, RP11-483E23.2, SPDYE2, RP5-984P4.1, KCNK4, SUPT3H, OR4E2, SMURF2P1, STIMATE,
MTCO1P8, DHH, EVX2, ZSWIM5P2, IL9RP4, SLC25A5P6, C6orf136, RP11-436H11.1, FAM236A, TMEM208, NKPD1, RPL7P54, GJB4, IPCEF1, RP11-383G6.4, DNM1P46, SYT3, SH2D2A, NUDT19, UBE2O, OR5D13, ATP6V0B, TMEM203, COL6A5, GS1-304P7.2
